Organism: Mus musculus
Source: Gene Ontology annotations
Aspect: biological process
Evidence codes: IMP mutant phenotype

Genes annotated directly (1):
- Ceacam2 (CEA cell adhesion molecule 2): acts upstream of or within, IMP PMID:22159884

GO term: negative regulation of brown fat cell proliferation
Any process that stops or decreases the rate or extent of brown fat cell proliferation.
Identifier: GO:0070348
Synonyms: down regulation of brown fat cell proliferation; down-regulation of brown fat cell proliferation; downregulation of brown fat cell proliferation; negative regulation of brown adipocyte proliferation; negative regulation of brown adipose cell proliferation
Parent terms: is a negative regulation of fat cell proliferation; is a regulation of brown fat cell proliferation
Regulates: negatively regulates brown fat cell proliferation
